Compounds and their targets, Probes & Drugs
Organism: Homo sapiens
Each line gives the genes, then the name.

EGFR (biochemical pActivity 6.15) -> TYRPHOSTIN B46
EGFR (biochemical pActivity 6.15); TEC (biochemical pActivity 6.72); BTK (covalent; biochemical pActivity 7.78; cellular pActivity 7.78) -> PD235438
EGFR (biochemical pActivity 6.15; cellular pActivity 4.64) -> PD178175
EGFR (biochemical pActivity 6.17); BRAF (biochemical pActivity 7.32) -> PD134488
EGFR (biochemical pActivity 6.18); ERBB2 (biochemical pActivity 7.7) -> PD082363
EGFR (biochemical pActivity 6.18); TEC (biochemical pActivity 6.97); BTK (covalent; biochemical pActivity 8.24; cellular pActivity 8.24) -> PD235440
EGFR (biochemical pActivity 6.23; cellular pActivity 6.24); ABCG2 (cellular pActivity 5.92) -> PD217806
EGFR (biochemical pActivity 6.24) -> Tyrphostin AG 835
EGFR (biochemical pActivity 6.25); ERBB3 (biochemical pActivity 8.77) -> PD134471
EGFR (biochemical pActivity 6.27); ERBB2 (biochemical pActivity 6.26) -> GW569530A
EGFR (biochemical pActivity 6.28); ERBB3 (biochemical pActivity 8.62) -> PD134466
EGFR (biochemical pActivity 6.29); ERBB2 (biochemical pActivity 7.75) -> PD083163
EGFR (biochemical pActivity 6.3) -> PD179988
EGFR (biochemical pActivity 6.35); TEC (biochemical pActivity 7.22; cellular pActivity 6.98); BTK (covalent; biochemical pActivity 8.5; cellular pActivity 8.5) -> PD235458
EGFR (biochemical pActivity 6.35; cellular pActivity 4.9); ERBB2 (biochemical pActivity 6.89) -> PD039421
EGFR (biochemical pActivity 6.42); BTK (covalent; biochemical pActivity 8.35) -> PD225129
EGFR (biochemical pActivity 6.48); ERBB2 (biochemical pActivity 6.94) -> Nazartinib
EGFR (biochemical pActivity 6.54) -> EGFR-IN-87
EGFR (biochemical pActivity 6.55); BTK (covalent; biochemical pActivity 7.51) -> PD225130
EGFR (biochemical pActivity 6.56); BTK (covalent; biochemical pActivity 8.14; cellular pActivity 8.14) -> PD169991
EGFR (biochemical pActivity 6.62) -> PROTAC EGFR degrader 9
EGFR (biochemical pActivity 6.63); BTK (covalent; biochemical pActivity 9.0; cellular pActivity 9.0) -> PD170005
EGFR (biochemical pActivity 6.64; cellular pActivity 6.64); ERBB2 (biochemical pActivity 6.64) -> PD226119
EGFR (biochemical pActivity 6.66); BTK (covalent; biochemical pActivity 8.59; cellular pActivity 8.59) -> PD169871
EGFR (biochemical pActivity 6.68); BTK (covalent; biochemical pActivity 8.57; cellular pActivity 8.34) -> PD169866
EGFR (biochemical pActivity 6.69) -> AZL-N
EGFR (biochemical pActivity 6.72; cellular pActivity 6.45) -> PD216453
EGFR (biochemical pActivity 6.77); BTK (covalent; biochemical pActivity 8.02; cellular pActivity 7.69) -> PD169872
EGFR (biochemical pActivity 6.8); BTK (covalent; biochemical pActivity 8.46; cellular pActivity 8.46) -> PD169989
EGFR (biochemical pActivity 6.88) -> PD181806
EGFR (biochemical pActivity 6.88); ITK (biochemical pActivity 6.86); BTK (covalent; biochemical pActivity 7.6) -> PD225118
EGFR (biochemical pActivity 6.91) -> PD242053
EGFR (biochemical pActivity 6.98); ERBB3 (biochemical pActivity 8.72) -> PD134469
EGFR (biochemical pActivity 7.08); BTK (covalent) -> PD225133
EGFR (biochemical pActivity 7.09); BTK (covalent; biochemical pActivity 9.1; cellular pActivity 9.1) -> PD169999
EGFR (biochemical pActivity 7.14); PTGS1 (biochemical pActivity 4.61); PTGS2 (cellular pActivity 4.64) -> PD084206
EGFR (biochemical pActivity 7.16); ERBB2 (biochemical pActivity 6.69); SCN9A (biochemical pActivity 7.41) -> PD189247
EGFR (biochemical pActivity 7.19) -> PD241450
EGFR (biochemical pActivity 7.26); BTK (covalent; biochemical pActivity 8.6; cellular pActivity 8.6) -> PD170000
EGFR (biochemical pActivity 7.26); ITK (biochemical pActivity 7.26) -> CNX-500
